glycine N-acyltransferase activity
Caenorhabditis elegans, Gene Ontology annotations

Catalysis of the reaction: acyl-CoA + glycine = CoA + N-acylglycine.

Identifier: GO:0047961
Parent terms: is a amino acid acyltransferase activity
Aspect: molecular function
Evidence codes: IEA electronic annotation

Genes annotated directly (2):
- T10B10.4 (Glycine N-acyltransferase-like protein): enables, IEA
- F43H9.4 (Glycine N-acyltransferase-like protein): enables, IEA
